URM1 activating enzyme activity
Candida albicans SC5314, Gene Ontology annotations

Catalysis of the activation of the small ubiquitin-related modifier URM1, through the formation of an ATP-dependent high-energy thiolester bond.

Identifier: GO:0042292
Parent terms: is a ubiquitin-like modifier activating enzyme activity
Aspect: molecular function
Evidence codes: IBA biological aspect of ancestor

Genes annotated directly (1):
- UBA4 (Uba4p): enables, IBA
